Gene list: TG(18:3(6Z,9Z,12Z)/22:2(13Z,16Z)/22:6(4Z,7Z,10Z,13Z,16Z,19Z))
Species: Homo sapiens
Database: Harmonizome dataset HMDB Metabolites of Enzymes
Link: http://www.hmdb.ca/metabolites/HMDB53137
Set type: metabolite
Association: protein-metabolite associations by manual literature curation
Measurement: association by literature curation

Genes (34):
- CEL (carboxyl ester lipase)
- APOA5 (apolipoprotein A5)
- LIPF (lipase F, gastric type)
- CES1 (carboxylesterase 1)
- CETP (cholesteryl ester transfer protein)
- PLB1 (phospholipase B1)
- APOC3 (apolipoprotein C3)
- PNPLA4 (patatin like domain 4, phospholipase and triacylglycerol lipase)
- APOA4 (apolipoprotein A4)
- P4HB (prolyl 4-hydroxylase subunit beta)
- CPT1A (carnitine palmitoyltransferase 1A)
- DGAT1 (diacylglycerol O-acyltransferase 1)
- LPL (lipoprotein lipase)
- MOGAT1 (monoacylglycerol O-acyltransferase 1)
- DGAT2 (diacylglycerol O-acyltransferase 2)
- PNLIP (pancreatic lipase)
- CD36 (CD36 molecule (CD36 blood group))
- PNLIPRP1 (pancreatic lipase related protein 1)
- PNLIPRP2 (pancreatic lipase related protein 2 (gene/pseudogene))
- LIPA (lipase A, lysosomal acid type)
- CPT1B (carnitine palmitoyltransferase 1B)
- MTTP (microsomal triglyceride transfer protein)
- MGLL (monoglyceride lipase)
- APOB (apolipoprotein B)
- APOE (apolipoprotein E)
- APOA1 (apolipoprotein A1)
- LIPG (lipase G, endothelial type)
- LIPE (lipase E, hormone sensitive type)
- PNPLA3 (patatin like domain 3, 1-acylglycerol-3-phosphate O-acyltransferase)
- MOGAT2 (monoacylglycerol O-acyltransferase 2)
- CPT2 (carnitine palmitoyltransferase 2)
- SLC27A1 (solute carrier family 27 member 1)
- MOGAT3 (monoacylglycerol O-acyltransferase 3)
- LIPC (lipase C, hepatic type)
